microRNA set: Tacr2
Species: Mus musculus
Database: miEAA, miRTarBase mature

microRNAs (22):
mmu-miR-466e-5p, mmu-miR-466j, mmu-miR-466p-5p, mmu-miR-1187, mmu-miR-297b-3p, mmu-miR-466q, mmu-miR-466l-5p, mmu-miR-466d-3p, mmu-miR-669m-5p, mmu-miR-466k, mmu-miR-466i-5p, mmu-miR-466n-3p, mmu-miR-466a-3p, mmu-miR-466m-5p, mmu-miR-467g, mmu-miR-669m-3p, mmu-miR-669f-3p, mmu-miR-466e-3p, mmu-miR-466h-5p, mmu-miR-466n-5p, mmu-miR-466d-5p, mmu-miR-466a-5p
